# centriole assembly (GO:0098534)

Organism: Danio rerio
Source: FishEnrichr library GO Biological Process GeneRIF
Set type: genes linked to the term through PubMed papers that mention both

Genes (12):
- poc1b (POC1 centriolar protein B)
- cpap (centrosome assembly and centriole elongation protein)
- ehd1b (EH domain containing 1b)
- sass6 (SAS-6 centriolar assembly protein)
- cep72 (centrosomal protein 72)
- cep290 (centrosomal protein 290)
- cfap53 (cilia and flagella associated protein 53)
- bbs4 (Bardet-Biedl syndrome 4)
- cep83 (centrosomal protein 83)
- 192346
- ehd3 (EH domain containing 3)
- cep131 (centrosomal protein 131)
